Transcription factor: Fos (Fos proto-oncogene, AP-1 transcription factor subunit)
Species: Rattus norvegicus
Database: TransmiR v3, literature

Activated microRNAs (1):
- rno-mir-27a: H9c2, ChIP; PMID 34413925
